steroid 11-beta-monooxygenase activity
Homo sapiens, Gene Ontology annotations

Catalysis of the reaction: a steroid + reduced adrenal ferredoxin + O2 = an 11-beta-hydroxysteroid + oxidized adrenal ferredoxin + H2O.

Identifier: GO:0004507
Synonyms: steroid 11-beta-hydroxylase activity
Parent terms: is a steroid hydroxylase activity; is a oxidoreductase activity, acting on paired donors, with incorporation or reduction of molecular oxygen, reduced iron-sulfur protein as one donor, and incorporation of one atom of oxygen
Aspect: molecular function
Evidence codes: IBA biological aspect of ancestor; IDA direct assay; IEA electronic annotation; IMP mutant phenotype; TAS traceable author statement

Genes annotated directly (2):
- CYP11B1 (cytochrome P450 family 11 subfamily B member 1): enables, IDA (part of cortisol biosynthetic process; has input 11-deoxycortisol; has output cortisol) PMID:18215163; IMP PMID:2022736; IDA PMID:2256920; IDA PMID:8506298; 3 more
- CYP11B2 (cytochrome P450 family 11 subfamily B member 2): enables, IDA PMID:1741400; IDA PMID:2256920; IDA PMID:23322723; TAS; 2 more
